microRNA set: CUCCCUU
Species: Homo sapiens
Database: miEAA, miRBase Seed family mature

microRNAs (2):
hsa-miR-4287 hsa-miR-4685-3p
